Organism: Homo sapiens
Source: Gene Ontology annotations
Aspect: biological process
Evidence codes: IBA biological aspect of ancestor; IDA direct assay; IEA electronic annotation; IMP mutant phenotype

Genes annotated directly (5):
- ATL1 (atlastin GTPase 1): involved in, IMP (part of endoplasmic reticulum tubular network membrane organization) PMID:27619977; IDA (part of endoplasmic reticulum tubular network membrane organization) PMID:38509071; IEA
- ATL2 (atlastin GTPase 2): involved in, IMP (part of endoplasmic reticulum tubular network membrane organization) PMID:22065636; IMP (part of endoplasmic reticulum tubular network membrane organization) PMID:27619977; IEA
- ATL3 (atlastin GTPase 3): involved in, IMP (part of endoplasmic reticulum tubular network membrane organization) PMID:27619977; IDA (part of endoplasmic reticulum tubular network membrane organization) PMID:37102997; IEA
- BNIP1 (BCL2 interacting protein 1): involved in, IMP PMID:15272311
- VCPIP1 (valosin containing protein interacting protein 1): involved in, IBA; IEA

GO term: endoplasmic reticulum membrane fusion
The joining of 2 or more lipid bilayer membranes that surround the endoplasmic reticulum.
Identifier: GO:0016320
Synonyms: ER membrane fusion
Parent terms: is a endoplasmic reticulum organization; is a endoplasmic reticulum membrane organization; is a organelle membrane fusion
